Organism: Homo sapiens
Source: Harmonizome dataset DrugBank Drug Targets
Set type: drug
Association: protein-drug associations by manual literature curation
Measurement: association by literature curation

Genes (12):
- ABCB1 (ATP binding cassette subfamily B member 1)
- CYP1A1 (cytochrome P450 family 1 subfamily A member 1)
- CYP1A2 (cytochrome P450 family 1 subfamily A member 2)
- CYP2B6 (cytochrome P450 family 2 subfamily B member 6)
- CYP2C19 (cytochrome P450 family 2 subfamily C member 19)
- CYP2C9 (cytochrome P450 family 2 subfamily C member 9)
- CYP2D6 (cytochrome P450 family 2 subfamily D member 6 (gene/pseudogene))
- CYP2E1 (cytochrome P450 family 2 subfamily E member 1)
- CYP3A4 (cytochrome P450 family 3 subfamily A member 4)
- CYP3A5 (cytochrome P450 family 3 subfamily A member 5)
- CYP3A7 (cytochrome P450 family 3 subfamily A member 7)
- SLC6A4 (solute carrier family 6 member 4)

Gene list: Fluvoxamine
A 5-methoxyvalerophenone O-(2-aminoethyl)oxime that has formula C15H21F3N2O2. (Chemical Entities of Biological Interest Ontology, CHEBI_5138)
Link: http://www.drugbank.ca/drugs/DB00176
